Organism: Homo sapiens
Source: Harmonizome dataset GO Molecular Function Annotations 2015
Set type: molecular function

Genes (56):
ANKRD1 AXIN1 BANP BCL2L12 BLM BRD4 BRD7 CDK5 CDKN2AIP CHD8 CREBBP DAXX DUSP26 EHMT1 EHMT2 EP300 GATA1 GSK3B HSPD1 HTT KDM1A KMT5A MAPKAPK5 MDM2 MSX1
MUC1 NTRK3 NUAK1 PLK3 PSME3 RCHY1 RFFL RFWD3 RNF20 RNF34 SETD7 SIRT1 SMARCA4 SMARCB1 SMYD2 STK11 TAF1 TAF3 TAF9 TP53 TP53BP1 TP53RK TP63 TP73 TRIAP1
TRIM24 TRIM29 USP10 USP7 ZNF385A ZNF385B

Set: p53 binding
Interacting selectively and non-covalently with one of the p53 family of proteins. (Gene Ontology, GO_0002039)
Link: http://amigo.geneontology.org/amigo/term/GO:0002039
